# PMC3348545-NIHMS263168-supplement-3.pdf-73-SATB1 SATB1

Organism: Homo sapiens
Source: Enrichr library Rummagene transcription factors
Set type: gene sets mined from supplementary tables of open-access papers
Resource: https://rummagene.com/

Genes (46):
- OXSM (3-oxoacyl-ACP synthase, mitochondrial)
- NR1D2 (nuclear receptor subfamily 1 group D member 2)
- DYNC1LI1 (dynein cytoplasmic 1 light intermediate chain 1)
- UBP1 (upstream binding protein 1)
- CMC1 (C-X9-C motif containing 1)
- GPD1L (glycerol-3-phosphate dehydrogenase 1 like)
- RBMS3 (RNA binding motif single stranded interacting protein 3)
- EOMES (eomesodermin)
- GADL1 (GAD like acidic amino acid decarboxylase 1)
- TRANK1 (tetratricopeptide repeat and ankyrin repeat containing 1)
- EFHB (EF-hand domain family member B)
- KCNH8 (potassium voltage-gated channel subfamily H member 8)
- SGO1 (shugoshin 1)
- PDCD6IP (programmed cell death 6 interacting protein)
- RARB (retinoic acid receptor beta)
- CMTM6 (CKLF like MARVEL transmembrane domain containing 6)
- SUSD5 (sushi domain containing 5)
- UBE2E1 (ubiquitin conjugating enzyme E2 E1)
- SLC4A7 (solute carrier family 4 member 7)
- CNOT10 (CCR4-NOT transcription complex subunit 10)
- UBE2E2 (ubiquitin conjugating enzyme E2 E2)
- OSBPL10 (oxysterol binding protein like 10)
- DCLK3 (doublecortin like kinase 3)
- CRTAP (cartilage associated protein)
- TRIM71 (tripartite motif containing 71)
- GLB1 (galactosidase beta 1)
- NEK10 (NIMA related kinase 10)
- ARPP21 (cAMP regulated phosphoprotein 21)
- KAT2B (lysine acetyltransferase 2B)
- NGLY1 (N-glycanase 1)
- STAC (SH3 and cysteine rich domain)
- THRB (thyroid hormone receptor beta)
- FBXL2 (F-box and leucine rich repeat protein 2)
- RPL15 (ribosomal protein L15)
- CMTM7 (CKLF like MARVEL transmembrane domain containing 7)
- CCR4 (C-C motif chemokine receptor 4)
- TOP2B (DNA topoisomerase II beta)
- CMTM8 (CKLF like MARVEL transmembrane domain containing 8)
- LRRC3B (leucine rich repeat containing 3B)
- TGFBR2 (transforming growth factor beta receptor 2)
- AZI2 (5-azacytidine induced 2)
- RAB5A (RAB5A, member RAS oncogene family)
- NKIRAS1 (NFKB inhibitor interacting Ras like 1)
- ZCWPW2 (zinc finger CW-type and PWWP domain containing 2)
- CLASP2 (cytoplasmic linker associated protein 2)
- STT3B (STT3 oligosaccharyltransferase complex catalytic subunit B)

Study: PMC3348545
